GO term: negative regulation of actin filament depolymerization
Species: Caenorhabditis elegans
Database: Gene Ontology annotations
Description: Any process that stops, prevents, or reduces the frequency, rate or extent of actin depolymerization.
Identifier: GO:0030835
Synonyms: actin filament stabilization; down regulation of actin filament depolymerization; down-regulation of actin filament depolymerization; downregulation of actin filament depolymerization; negative regulation of actin depolymerization
Parent terms: is a regulation of actin filament depolymerization; is a negative regulation of cytoskeleton organization; is a negative regulation of protein depolymerization; is a negative regulation of supramolecular fiber organization
Regulates: negatively regulates actin filament depolymerization
Child terms with annotated genes: actin filament capping (9)
Aspect: biological process
Evidence codes: IDA direct assay; IEA electronic annotation

Genes annotated directly (2):
- lev-11 (Levamisole resistant protein 11;Tropomyosin;Tropomyosin isoforms a/b/d/f;Tropomyosin isoforms c/e): involved in, IDA PMID:18984629; IEA
- unc-94 (Tropomodulin): involved in, IDA PMID:18984629

Further genes annotated to more specific terms (8):
- add-1 (Adducin-related protein 1;Class II aldolase/adducin N-terminal domain-containing protein)
- cap-1 (F-actin-capping protein subunit alpha)
- cap-2 (F-actin-capping protein subunit beta)
- fli-1 (Protein flightless-1 homolog)
- gsnl-1 (Gelsolin-like protein 1)
- tmd-2 (Tropomodulin)
- twf-2 (Twinfilin)
- viln-1 (HP domain-containing protein)
